# posterior plate of cibarium

Organism: Drosophila melanogaster
Source: Alliance of Genome Resources curated wild-type expression

Fixed, arched, sclerotized plate on the posterior side of the cibarium. It is attached to the clypeus.

Genes expressed here (1):
- RtGEF (Rho-type guanine nucleotide exchange factor): (embryonic stage 9, RNA in situ) PMID:9073073; (embryonic stage 8, RNA in situ) PMID:9073073; 2 more

Further genes annotated to more specific terms (17):
- Eaat2 (Excitatory amino acid transporter 2)
- Gr22b (Gustatory receptor 22b)
- Gr22e (Gustatory receptor 22e)
- Gr28a (Gustatory receptor 28a)
- Gr28b (Gustatory receptor 28b)
- Gr32a (Gustatory receptor 32a)
- Gr64d (Gustatory receptor 64d)
- Gr64f (Gustatory receptor 64f)
- Gr66a (Gustatory receptor 66a)
- Ir11a (Ionotropic receptor 11a)
- Ir25a (Ionotropic receptor 25a)
- Obp19c (Odorant-binding protein 19c)
- Obp19d (Odorant-binding protein 19d)
- Obp56b (Odorant-binding protein 56b)
- Obp56e (Odorant-binding protein 56e)
- pros (prospero)
- Tmc (Transmembrane channel-like)

Identifier: FBbt:00004529
Parent terms: is a cibarial plate
Child terms with annotated genes: dorsal cibarial sense organ (5); ventral cibarial sense organ (16)
